Gene list: CCL20
Species: Homo sapiens
Database: Harmonizome dataset Pathway Commons Protein-Protein Interactions
Description: chemokine (C-C motif) ligand 20. This antimicrobial gene belongs to the subfamily of small cytokine CC genes. Cytokines are a family of secreted proteins involved in immunoregulatory and inflammatory processes. The CC cytokines are proteins characterized by two adjacent cysteines. The protein encoded by this gene displays chemotactic activity for lymphocytes and can repress proliferation of myeloid progenitors. Two transcript variants encoding different isoforms have been found for this gene. [provided by RefSeq, Sep 2014] (NCBI Entrez Gene Database, 6364)
Link: http://www.ncbi.nlm.nih.gov/gene/6364
Set type: interacting protein
Association: protein-protein associations from low-throughput or high-throughput protein-protein interaction data
Measurement: association by data aggregation

Genes (6):
CCR6 GRK6 RALBP1 TGFB3 TRAF6 VCAN
